Transcription factor: ZNF254 (zinc finger protein 254)
Species: Homo sapiens
Database: ChEA3 tissue library, lung
Content: genes co-expressed with the factor in samples of this tissue

Co-expressed genes (300):
ZNF678, ZNF451, ZNF91, SNX13, PHIP, RANBP17, BAZ2B, MKLN1, NOTCH2NLA, BLTP1, DNAH14, AKAP9, TTC21B, CPLANE1, ERCC6L2, RP11-255H23.2, CCNT2, KMT2C, BDP1, ZNF680, ALMS1, ZNF43, CEP350, ZNF460, RP11-1023L17.1,
SMG1P1, NBEAL1, ANKRD36, CHD9, ASH1L, ITPR2, MYSM1, RANBP2, GOLGB1, ZNF107, MON2, ZNF782, CEP295, LRBA, ANKRD36B, WDFY3, RIF1, ZDHHC21, ZNF407, SENP6, PAXBP1, MTRNR2L11, UBR3, DMXL1, PATJ,
DOP1A, MTRNR2L1, BRWD1, ARHGEF38, ATR, ZNF248, PCM1, ZMYM2, SON, CHD6, THADA, HELZ, SCAF8, ZFYVE16, ANKRD50, ERCC6, ATRX, MED13, GCFC2, RNF169, REV1, TMEM14EP, PIBF1, DMTF1, FRYL,
VPS13C, BIRC6, USP45, ZBTB37, CENPC, USP34, SMG1P3, GCC2, MTATP6P19, SP3, ZBED6, DIAPH2, MGA, KANSL1L, ATAD2B, ZNF736, ZNF417, WRN, ZNF117, ZNF33A, PRR14L, CREB1, MAP4K3, VPS13B, CRYBG3,
BPTF, CDC42BPA, SPICE1, TUT4, ZNF708, BRAF, CEP290, ADGRV1, ZNF292, RICTOR, LTN1, RBM12B, PHF3, MTR, PHF14, NUFIP2, NCOA2, CHD2, ATG2B, MTRNR2L12, CDK13, THOC2, UTRN, ZNF141, JMJD1C,
NCOR1, IFT80, LRIG2, ZC3H11A, RPL7P14, PGGT1B, RP11-274B21.1, EVI5, ARHGAP12, AHR, RBM39, SLF2, SPATA6, AC024067.1, ZNF160, AHI1, NBPF1, BTAF1, CCSER1, SCAF11, TTC3, UBN2, SPG11, TPR, CEP70,
ZNF207, NF1, NIPBL, SMG1, SPAG9, KIF27, ZNF776, LRIG3, SPIDR, MLLT10, ANKRD36C, ANKRD26, MKRN5P, TOR1AIP2, TAS2R30, PTBP2, FGD6, AC159540.14, PHF20L1, LPP, YBX1P7, TMEM161B, TRIP11, MARCHF7, CCDC66,
RNPC3, TAS2R64P, ZNF737, ZNF518A, VPS13A, RP11-160A9.3, CLASP2, MTRNR2L8, RBM26, TIA1, CASD1, PIK3C2A, MRTFB, HNRNPU, FNIP1, SMC5, CADPS2, ATM, SRBD1, EDRF1, STAG1, EML4, LRP6, ZDHHC17, PARP14,
MTCO2P19, RP11-33B1.1, RBAK, ELK4, SETX, RALGAPA2, PRDX3P4, CTC-250P20.1, LCOR, NKTR, CCDC186, SF3B1, RP11-504P24.3, TET2, VPS13D, SREK1, PHKBP2, FAM13A, MAGI3, RP1-224A6.8, RP11-437B10.1, MECOM, HERC1, STXBP4, SMARCAD1,
CLOCK, SACK1A, LRRTM2, ANGEL2, GAPVD1, CCDC14, RAB3GAP2, PPP1R9A, AP000769.1, FRS2, BMP2K, UHRF2P1, CAPN7, GLS, CPSF6, PRP4K, UBR1, RP11-157K17.5, SETD2, UBR2, OCLN, CXADR, FER, AFF4, PPP6R3,
TULP4, USP15, ROS1, ARHGAP42, TAOK1, STAM2, CTD-2540L5.9, CEP192, ZNF594, GDAP2, KRIT1, BMS1P1, EXOC4, KCNQ3, GPBP1L1, TTC3P1, ZNF510, PFN1P2, NRSN1, ARFGEF1, SYNE1, RP11-556O9.3, ANKHD1, PKN2, ERBIN,
FNBP4, GPATCH2L, ARRDC3, LIG3, CEP128, DICER1, PSMD10P1, ZNF112, CD2AP, YTHDC2, U2SURP, PIKFYVE, AC092881.1, MACF1, COBLL1, MACC1, ANK3, HOOK3, UBR4, NR2C2, SDHAP3, SCAPER, EPC1, RP11-162G10.1, ZNF627
